Organism: Homo sapiens
Source: TFLink, small- and large-scale evidence

Targets (61):
- ACTL6A (actin like 6A)
- ACTR1B (actin related protein 1B)
- ANKHD1 (ankyrin repeat and KH domain containing 1)
- ANKHD1-EIF4EBP3 (ANKHD1-EIF4EBP3 readthrough)
- ANP32A (acidic nuclear phosphoprotein 32 family member A)
- ARRDC3 (arrestin domain containing 3)
- BAZ1B (bromodomain adjacent to zinc finger domain 1B)
- BCAS3 (BCAS3 microtubule associated cell migration factor)
- C2orf92 (chromosome 2 open reading frame 92)
- CALR (calreticulin)
- CCNK (cyclin K)
- CCT3 (chaperonin containing TCP1 subunit 3)
- CDKL5 (cyclin dependent kinase like 5)
- CENPF (centromere protein F)
- CEP152 (centrosomal protein 152)
- CHCHD7 (coiled-coil-helix-coiled-coil-helix domain containing 7)
- CHD6 (chromodomain helicase DNA binding protein 6)
- CHD8 (chromodomain helicase DNA binding protein 8)
- CNNM3 (cyclin and CBS domain divalent metal cation transport mediator 3)
- CREBRF (CREB3 regulatory factor)
- CRHR1 (corticotropin releasing hormone receptor 1)
- CYCS (cytochrome c, somatic)
- CYLD (CYLD lysine 63 deubiquitinase)
- DDA1 (DET1 and DDB1 associated 1)
- DGLUCY (D-glutamate cyclase)
- EHBP1 (EH domain binding protein 1)
- ELAVL2 (ELAV like RNA binding protein 2)
- GOLPH3L (golgi phosphoprotein 3 like)
- H4C1 (H4 clustered histone 1)
- IGSF9B (immunoglobulin superfamily member 9B)
- KANSL1 (KAT8 regulatory NSL complex subunit 1)
- KPNB1 (karyopherin subunit beta 1)
- LNX2 (ligand of numb-protein X 2)
- MPRIP (myosin phosphatase Rho interacting protein)
- NFYC (nuclear transcription factor Y subunit gamma)
- NUCKS1 (nuclear casein kinase and cyclin dependent kinase substrate 1)
- NUMB (NUMB endocytic adaptor protein)
- OXR1 (oxidation resistance 1)
- PLAG1 (PLAG1 zinc finger)
- POGZ (pogo transposable element derived with ZNF domain)
- POLR1D (RNA polymerase I and III subunit D)
- PPP2R5E (protein phosphatase 2 regulatory subunit B'epsilon)
- PSMB3 (proteasome 20S subunit beta 3)
- RBM27 (RNA binding motif protein 27)
- RPS6KA5 (ribosomal protein S6 kinase A5)
- RRAGC (Ras related GTP binding C)
- SCAI (suppressor of cancer cell invasion)
- SETD3 (SET domain containing 3, actin N3(tau)-histidine methyltransferase)
- SRM (spermidine synthase)
- SSBP3 (single stranded DNA binding protein 3)
- STARD7 (StAR related lipid transfer domain containing 7)
- STT3A (STT3 oligosaccharyltransferase complex catalytic subunit A)
- TMCC2 (transmembrane and coiled-coil domain family 2)
- TSACC (TSSK6 activating cochaperone)
- TTBK2 (tau tubulin kinase 2)
- USF3 (upstream transcription factor family member 3)
- WDTC1 (WD and tetratricopeptide repeats 1)
- ZBED5 (zinc finger BED-type containing 5)
- ZBTB20 (zinc finger and BTB domain containing 20)
- ZFAND6 (zinc finger AN1-type containing 6)
- ZNF628 (zinc finger protein 628)

Transcription factor: ZNF622 (zinc finger protein 622)
